pigmented paravenous chorioretinal atrophy
Mus musculus, Alliance of Genome Resources disease annotations

An eye disease characterized by the presence of bone corpuscle pigmentation in a paravenous distribution in the ocular fundus that has material basis in heterozygous mutation in the CRB1 gene on chromosome 1q31.3.

Identifier: DOID:0111541
Synonyms: PIGMENTED PARAVENOUS RETINOCHOROIDAL ATROPHY; PPCRA; PPRCA
Parent terms: is a autosomal dominant disease; is a retinal degeneration; is a Hereditary Eye Diseases
Evidence codes: IEA electronic annotation

Associated genes (1):
- Crb1 (crumbs family member 1, photoreceptor morphogenesis associated): implicated via orthology, IEA based on CRB1 (Hsa)
